Relations of Homo sapiens UVRAG in MSigDB transcription factor motif sets, through Pathway Commons

UVRAG has its expression controlled by AR; DDIT3; ELK1; GABPA; GABPB2; JUN; MAX; MEIS1; MYC; NR3C1; PCBP1; PGR; PRRX2; RFX1; SP1; SREBF1; TCF3.